synapse assembly
Canis lupus familiaris, Gene Ontology annotations

The aggregation, arrangement and bonding together of a set of components to form a synapse. This process ends when the synapse is mature (functional).

Identifier: GO:0007416
Synonyms: synapse biogenesis; synaptogenesis
Parent terms: is a cell junction assembly; is a synapse organization; part of nervous system development
Child terms with annotated genes: synaptic assembly at neuromuscular junction (3); synapse assembly involved in innervation (1); presynapse assembly (9); postsynapse assembly (13); excitatory synapse assembly (12); inhibitory synapse assembly (19)
Aspect: biological process
Evidence codes: IBA biological aspect of ancestor; IEA electronic annotation

Genes annotated directly: involved in, IBA; IEA (6):
- LOC489647 (cadherin-1-like)
- SDK1 (sidekick cell adhesion molecule 1)
- PLXND1 (plexin D1)
- CDH2 (cadherin 2)
- SDK2 (sidekick cell adhesion molecule 2)
- CDH1 (cadherin 1)

Genes annotated directly: involved in, IEA (13):
- NLGN2 (neuroligin 2)
- NLGN1 (neuroligin 1)
- ERBB4 (erb-b2 receptor tyrosine kinase 4)
- SHANK3 (SH3 and multiple ankyrin repeat domains 3)
- KIRREL3 (kirre like nephrin family adhesion molecule 3)
- ADGRF1 (adhesion G protein-coupled receptor F1)
- RAB29 (RAB29, member RAS oncogene family)
- ADD2 (adducin 2)
- NLGN4X (neuroligin 4 X-linked)
- BDNF (brain derived neurotrophic factor)
- FLRT3 (fibronectin leucine rich transmembrane protein 3)
- NLGN3 (neuroligin 3)
- DAG1 (dystroglycan 1)

Genes annotated directly: involved in, IBA (7):
A0A8I3RV54, PLXNB1, PLXNA1, ADGRL3, PLXNC1, ZDHHC2, PLXNA4

Further genes annotated to more specific terms (36):
- BSN (bassoon presynaptic cytomatrix protein)
- GRID2 (glutamate ionotropic receptor delta type subunit 2)
- GABRG1 (gamma-aminobutyric acid type A receptor subunit gamma1)
- PTPRD (protein tyrosine phosphatase receptor type D)
- GABRA2 (gamma-aminobutyric acid type A receptor subunit alpha2)
- CRKL (CRK like proto-oncogene, adaptor protein)
- A0A8I3PXP0
- LGI2 (leucine rich repeat LGI family member 2)
- NPAS4 (neuronal PAS domain protein 4)
- SRGAP2 (SLIT-ROBO Rho GTPase activating protein 2)
- FBXO45 (F-box protein 45)
- ZDHHC12 (zinc finger DHHC-type palmitoyltransferase 12)
- NTNG2 (netrin G2)
- LRRC4 (leucine rich repeat containing 4)
- NRXN2 (neurexin 2)
- LRP4 (LDL receptor related protein 4)
- GABRB3 (gamma-aminobutyric acid type A receptor subunit beta3)
- C1QL3 (complement C1q like 3)
- HAPLN4 (hyaluronan and proteoglycan link protein 4)
- A0A8I3NGQ0
- GABRG3 (gamma-aminobutyric acid type A receptor subunit gamma3)
- GABRA3 (gamma-aminobutyric acid type A receptor subunit alpha3)
- GABRA4 (gamma-aminobutyric acid type A receptor subunit alpha4)
- GABRE (gamma-aminobutyric acid type A receptor subunit epsilon)
- C1QL2 (complement C1q like 2)
- CADM1 (cell adhesion molecule 1)
- GABRA5 (gamma-aminobutyric acid type A receptor subunit alpha5)
- CSMD2 (CUB and Sushi multiple domains 2)
- NRXN3 (neurexin 3)
- DVL1 (dishevelled segment polarity protein 1)
- CLSTN2 (calsyntenin 2)
- GABRA1 (gamma-aminobutyric acid type A receptor subunit alpha1)
- GABRB2 (gamma-aminobutyric acid type A receptor subunit beta2)
- GABRG2 (gamma-aminobutyric acid type A receptor subunit gamma2)
- PCLO (piccolo presynaptic cytomatrix protein)
- EFHC2 (EF-hand domain containing 2)
